GO term: single-stranded DNA endonuclease activity
Species: Bos taurus
Database: Gene Ontology annotations
Description: Catalysis of the hydrolysis of ester linkages within a single-stranded deoxyribonucleic acid molecule by creating internal breaks.
Identifier: GO:0000014
Synonyms: single-stranded DNA endodeoxyribonuclease activity
Parent terms: is a DNA endonuclease activity; is a hydrolase activity, acting on ester bonds
Child terms with annotated genes: 3' overhang single-stranded DNA endonuclease activity (4)
Aspect: molecular function
Evidence codes: IEA electronic annotation; ISS sequence or structural similarity

Genes annotated directly (4):
- ASTE1 (asteroid homolog 1): enables, IEA
- DCLRE1C (DNA cross-link repair 1C): enables, IEA
- ERCC1 (ERCC excision repair 1, endonuclease non-catalytic subunit): contributes to, IEA; ISS
- RAD50 (RAD50 double strand break repair protein): contributes to, IEA

Further genes annotated to more specific terms (2):
- ERCC4 (ERCC excision repair 4, endonuclease catalytic subunit)
- SND1 (staphylococcal nuclease and tudor domain containing 1)
